Organism: Candidozyma auris
Source: Gene Ontology annotations
Aspect: molecular function
Evidence codes: IEA electronic annotation

Genes annotated directly: enables, IEA (66):
B9J08_000012, B9J08_000018, B9J08_000163, B9J08_000229, B9J08_000274, B9J08_000435, B9J08_000498, B9J08_000755, B9J08_000901, B9J08_000980, B9J08_001176, B9J08_001205, B9J08_001298, B9J08_001687, B9J08_001772, B9J08_001966, B9J08_002020, B9J08_002213, B9J08_002231, B9J08_002346, B9J08_002390, B9J08_002420, B9J08_002477, B9J08_002512, B9J08_002629,
B9J08_002770, B9J08_003180, B9J08_003573, B9J08_003632, B9J08_004197, B9J08_004224, B9J08_004344, B9J08_004636, B9J08_004766, B9J08_004857, B9J08_004930, B9J08_005073, B9J08_005247, B9J08_005523, B9J08_005527, CJI97_000019, CJI97_000025, CJI97_000166, CJI97_000275, CJI97_000435, CJI97_000499, CJI97_000919, CJI97_001307, CJI97_001430, CJI97_001552,
CJI97_001889, CJI97_001964, CJI97_002151, CJI97_002349, CJI97_002433, CJI97_002682, CJI97_003405, CJI97_003705, CJI97_004261, CJI97_004407, CJI97_004595, CJI97_004686, CJI97_005014, CJI97_005329, CJI97_005604, CJI97_005608

GO term: magnesium ion binding
Binding to a magnesium (Mg) ion.
Identifier: GO:0000287
Synonyms: magnesium binding; Mg binding
Parent terms: is a metal ion binding
